# fructose-1,6-bisphosphatase deficiency pathway

Organism: Rattus norvegicus
Source: Rat Genome Database Pathway Ontology annotations
Evidence codes: ISO sequence orthology

An autosomal recessive condition resulting from alterations in fructose metabolism due to defects in the enzyme fructose-1,6-bisphosphatase.

Genes annotated directly: ISO from SMPDB (22):
- Aldoa (aldolase, fructose-bisphosphate A)
- Aldoart2 (aldolase 1 A, retrogene 2)
- Bpgm (bisphosphoglycerate mutase)
- Eno1 (enolase 1)
- Fbp1 (fructose-bisphosphatase 1)
- G6pc1 (glucose-6-phosphatase catalytic subunit 1)
- Galm (galactose mutarotase)
- Gapdh (glyceraldehyde-3-phosphate dehydrogenase)
- Gpi (glucose-6-phosphate isomerase)
- Hk2 (hexokinase 2)
- Mdh2 (malate dehydrogenase 2)
- Mpc1 (mitochondrial pyruvate carrier 1)
- Pank1 (pantothenate kinase 1)
- Pc (pyruvate carboxylase)
- Pck1 (phosphoenolpyruvate carboxykinase 1)
- Pgam1 (phosphoglycerate mutase 1)
- Pgam2 (phosphoglycerate mutase 2)
- Pgm1 (phosphoglucomutase 1)
- Slc25a11 (solute carrier family 25 member 11)
- Slc2a2 (solute carrier family 2 member 2)
- Slc37a4 (solute carrier family 37 member 4)
- Tpi1 (triosephosphate isomerase 1)

Identifier: PW:0002100
Synonyms: fructose-1,6-diphosphatase deficiency pathway
Parent terms: is a inborn error of fructose metabolism pathway
